Organism: Homo sapiens
Source: Harmonizome dataset Reactome Pathways 2014
Set type: pathway

Genes (121):
A2M ABR AKAP13 ARAP1 ARAP2 ARAP3 ARHGAP1 ARHGAP10 ARHGAP11A ARHGAP11B ARHGAP12 ARHGAP15 ARHGAP17 ARHGAP18 ARHGAP19 ARHGAP20 ARHGAP22 ARHGAP23 ARHGAP24 ARHGAP25 ARHGAP26 ARHGAP28 ARHGAP29 ARHGAP30 ARHGAP31
ARHGAP32 ARHGAP33 ARHGAP35 ARHGAP36 ARHGAP39 ARHGAP4 ARHGAP40 ARHGAP44 ARHGAP45 ARHGAP5 ARHGAP6 ARHGAP8 ARHGAP9 ARHGDIA ARHGDIB ARHGDIG ARHGEF11 ARHGEF12 ARHGEF16 ARHGEF17 ARHGEF18 ARHGEF2 ARHGEF3 ARHGEF4 ARHGEF6
ARHGEF7 ARHGEF9 BCR CDC42 CHN1 CHN2 DEPDC1B DEPDC7 DLC1 ECT2 FAM13A FAM13B FGD1 FGD2 FGD3 FGD4 GDI1 GDI2 GMIP INPP5B ITSN1 KALRN MCF2 MCF2L MYO9A
MYO9B NET1 NGEF OBSCN OCRL OPHN1 PIK3R2 PLEKHG2 PLEKHG5 RAC2 RAC3 RACGAP1 RALBP1 RASGRF2 RHOA RHOB RHOBTB1 RHOBTB2 RHOC RHOD RHOF RHOG RHOH RHOJ RHOQ
RHOT1 RHOT2 RHOU RHOV SOS1 SOS2 SRGAP1 SRGAP2 SRGAP3 STARD13 STARD8 SYDE1 SYDE2 TAGAP TIAM1 TIAM2 TRIO TRIP10 VAV1 VAV2 VAV3

Gene list: Rho GTPase cycle
Link: http://www.reactome.org/PathwayBrowser/#/R-HSA-194840
